Organism: Homo sapiens
Source: DISEASES (Jensen lab), knowledge channel; confidence from 1 to 5

Genes annotated directly: confidence 5, MedlinePlus (4):
PLP1, POLR3B, POLR3A, GJC2

Term: hypomyelinating leukodystrophy
A leukodystrophy characterized by improper formation of the myelin sheath in the central nervous system resulting in T2 hyperintensity and variable T1 signal on magnetic resonance imaging.
Identifier: DOID:0060786
Synonyms: HLD
Parent terms: is a leukodystrophy; is a Hereditary Central Nervous System Demyelinating Diseases
Child terms with annotated genes: hypomyelinating leukodystrophy 2 (1); hypomyelinating leukodystrophy 7 (2); Pelizaeus-Merzbacher disease (1)
